GO term: mitochondrial RNA metabolic process
Species: Sus scrofa
Database: Gene Ontology annotations
Description: The chemical reactions and pathways involving RNA transcribed from the mitochondrial genome and occurring in the mitochondrion.
Identifier: GO:0000959
Parent terms: is a RNA metabolic process
Child terms with annotated genes: mitochondrial RNA catabolic process (5); mitochondrial RNA processing (26); mitochondrial transcription (10); transcription initiation at mitochondrial promoter (3); transcription elongation by mitochondrial RNA polymerase (1); termination of mitochondrial transcription (2); tRNA aminoacylation for mitochondrial protein translation (6); mitochondrial mRNA processing (3); mitochondrial tRNA processing (14); mitochondrial RNA modification (13)
Aspect: biological process
Evidence codes: IEA electronic annotation

Genes annotated directly (2):
- FASTKD1 (FAST kinase domains 1): involved in, IEA
- MYG1 (MYG1 exonuclease): involved in, IEA

Further genes annotated to more specific terms (45):
CDK5RAP1 NSUN4 TRUB2 PNPT1 TRMT10C GARS1 PDE12 MTPAP MTO1 ANGEL2 FASTKD5 DARS2 TEFM LRPPRC SUPV3L1 HSD17B10 FASTKD4 PRORP TRIT1 TFB2M GTPBP3 TWNK ELAC2 MTERF1 TRMU
TRMT61B AARS2 FASTKD3 TFB1M SLIRP RPUSD4 SLC25A33 EARS2 REXO2 TRMT5 FASTKD2 TRNT1 ANGEL1 FOXO3 WARS2 PTCD1 MTERF2 TFAM MRPL12 SARS2
